# fibroblast growth factor receptor signaling pathway involved in orbitofrontal cortex development

Organism: Homo sapiens
Source: Gene Ontology annotations
Aspect: biological process
Evidence codes: ISS sequence or structural similarity

The series of molecular signals generated as a consequence of a fibroblast growth factor-type receptor binding to one of its physiological ligands, which contributes to the progression of the orbitofrontal cortex over time from its initial formation until its mature state.

Genes annotated directly (1):
- FGFR2 (fibroblast growth factor receptor 2): involved in, ISS

Identifier: GO:0035607
Synonyms: FGF receptor signaling pathway involved in orbitofrontal cortex development; FGFR signaling pathway involved in orbitofrontal cortex development; fibroblast growth factor receptor signalling pathway involved in orbitofrontal cortex development
Parent terms: is a fibroblast growth factor receptor signaling pathway; part of orbitofrontal cortex development
